Gene list: Fibromuscular dysplasia
Species: Homo sapiens
Database: Enrichr library Rare Diseases GeneRIF ARCHS4 Predictions
Set type: genes associated with a disease
Resource: https://www.ncbi.nlm.nih.gov/gene/about-generif

Genes (200):
A1CF, A2M, ACIN1, ADGRA2, AGFG2, AGPAT3, AHNAK, AHSG, ALB, ALDH4A1, ALDOB, AMBP, ANG, ANO6, ANPEP, ANXA11, ANXA6, APOB, APOC4-APOC2, APOH, ARAP1, ARHGEF10L, ARHGEF11, ARHGEF17, ASGR1,
ASGR2, ATRN, C1orf115, C1R, C1RL, C1S, C2, C3, C4A, C4B, C5, CERS2, CES2, CFB, CFI, CNN1, COL18A1, CP, CPB2, CRAT, CREB3L3, CSRP1, CTDSP1, CYP2D6, CYP2J2,
CYP4F12, CYP4F2, DNM2, ECHDC2, EHBP1L1, EPAS1, F11, F2, F5, F7, FBRS, FGA, FGB, FGL1, FILIP1L, FMO5, FURIN, FYCO1, G6PC1, GAK, GJB1, GLYCTK, GPT, H6PD, HDLBP,
HGD, HNF4A, HPN, IGF2R, IL13RA1, IRAG1, ITIH2, ITIH3, KANK2, KHK, KHNYN, KIAA2013, KIF13A, KIF1C, KLF9, KMT2D, LAMB2, LASP1, LENG8, LIMS2, LRP1, LRP10, LRP5, MAOB, MAP3K3,
MAPKAPK2, MGAT4B, MINK1, MLLT6, MLXIPL, MOGS, MST1, MST1P2, MTTP, MVP, MYH11, MYH9, MYL9, MYO18A, MYO1C, NDST1, NFE2L1, NFIC, NID1, NR1H4, NR1I2, NUCB1, OAF, OGDH, ORM2,
ORMDL3, OTC, P4HB, PAH, PCK2, PDGFRB, PGM5, PLXNB2, PPP1R12C, PPP6R2, PRKACA, PROC, PRODH2, PROS1, RAB43, RAPGEF1, RARA, RP11-903H12.5, RP11-958N24.1, RP5-966M1.6, RPS6KA3, RRBP1, RXRA, SBNO2, SDF4,
SEC16A, SEC16B, SELENOP, SEMA4G, SEPTIN9, SERPINA11, SERPINA5, SERPINA6, SERPINA7, SERPIND1, SERPINF1, SERPINF2, SH3PXD2A, SLC12A4, SLC2A2, SLC38A10, SLC38A3, SLC39A14, SLC39A5, SLC5A9, SMTN, SRRM2, STAT3, STAT6, SUN2,
SUPT6H, SVIL, TAGLN, TAOK2, TBC1D2B, TCEA3, TEP1, TF, TGFBR2, TGOLN2, TLN1, TM4SF5, TMBIM1, TMEM127, TMEM176A, TMEM63A, TNS1, TNS2, TPCN1, UGT2B10, UTRN, VTN, WDTC1, ZBTB47, ZSWIM8
